Therapeutic Target Database, patented-recorded target

Drugs by highest clinical status
Patented: Benzo(b)carbazol-11-one compound 2 (inhibitor)

Function: Phosphorylates PTK2/FAK1. Regulates both cell death/survival balance and positional information. Required for the molecular mechanisms orchestration during intestine organogenesis; involved in the development of enteric nervous system and renal organogenesis during embryonic life, and promotes the formation of Peyer's patch-like structures, a major component of the gut-associated lymphoid tissue. Modulates cell adhesion via its cleavage by caspase in sympathetic neurons and mediates cell migration in an integrin (e. g. ITGB1 and ITGB3)-dependent manner. Involved in the development of the neural crest. Active in the absence of ligand, triggering apoptosis through a mechanism that requires receptor intracellular caspase cleavage. Acts as a dependence receptor; in the presence of the ligand GDNF in somatotrophs (within pituitary), promotes survival and down regulates growth hormone (GH) production, but triggers apoptosis in absence of GDNF. Regulates nociceptor survival and size. Triggers the differentiation of rapidly adapting (RA) mechanoreceptors. Mediator of several diseases such as neuroendocrine cancers; these diseases are characterized by aberrant integrins-regulated cell migration. Mediates, through interaction with GDF15-receptor GFRAL, GDF15-induced cell-signaling in the brainstem which induces inhibition of food-intake. Activates MAPK- and AKT-signaling pathways. Isoform 1 in complex with GFRAL induces higher activation of MAPK-signaling pathway than isoform 2 in complex with GFRAL. Receptor tyrosine-protein kinase involved in numerous cellular mechanisms including cell proliferation, neuronal navigation, cell migration, and cell differentiation upon binding with glial cell derived neurotrophic factor family ligands.
EC number: EC 2.7.10.1
Class: Kinase
Synonyms: RET51 S891A mutant; Proto-oncogene tyrosine-protein kinase receptor Ret S891A mutant; Proto-oncogene c-Ret S891A mutant; PTC S891A mutant; Cadherin family member 12 S891A mutant; CDHR16 S891A mutant; CDHF12 S891A mutant
Gene: RET
Target: RET S891A mutant (RET S891A)
